Organism: Escherichia coli K-12
Source: Gene Ontology annotations
Aspect: biological process
Evidence codes: IDA direct assay; IEA electronic annotation; IMP mutant phenotype

Genes annotated directly (2):
- psd (phosphatidylserine decarboxylase proenzyme): acts upstream of or within, IMP PMID:2406271
- panZ (PanD maturation factor): acts upstream of or within, IDA PMID:23170229 | involved in, IEA

GO term: zymogen activation
The proteolytic processing of an inactive enzyme to an active form.
Identifier: GO:0031638
Synonyms: zymogen activation by proteolytic cleavage
Parent terms: is a protein processing
